# fructokinase activity

Organism: Xenopus tropicalis
Source: Gene Ontology annotations
Aspect: molecular function
Evidence codes: IBA biological aspect of ancestor

Catalysis of the reaction: ATP + D-fructose = ADP + D-fructose 6-phosphate.

Genes annotated directly: enables, IBA (6):
gck hk1 hk3 hkdc1 LOC100492955 LOC100493823

Identifier: GO:0008865
Parent terms: is a hexokinase activity
